Organism: Homo sapiens
Source: ChEA3 tissue library, prostate
Content: genes co-expressed with the factor in samples of this tissue

Co-expressed genes (300):
RPS4Y1, EIF1AY, ZNF229, USP9Y, ZFP28, C21orf91, ZNF569, RBMY2CP, RBMY2DP, ZKSCAN2, DDX3Y, ZNF256, ZBED1, GASK1B, CDC40, CTD-2331H12.5, ZNF550, ZNF140, ZNF404, ADGRG6, STRBP, DCP1A, ZNF718, DGKK, YTHDF3,
RPRD1A, ZCCHC12, ADAM9, RPS4XP16, OCLN, ZNF772, KRTAP5-2, ZNF24, CYP4F23P, AP1B1P1, NPY2R, OCIAD1, RPL7P42, ZNF518A, RP11-618I10.4, HSFY3P, RP11-255H23.2, ZNF57, CASP8AP2, ZFP90, RFPL1, TRAPPC8, EAF1, TMF1, ZNF267,
RP11-50E11.2, NRIP1, LRRC37A15P, ZNF354C, RP1-152L7.5, UBE2Q2, CDC42SE2, RP11-403F21.4, AKTIP, TMSB4Y, EPB41L5, KLRA1P, TULP4, FAM27D1, OFD1P6Y, RP11-55J15.2, EFL1, OR5BA1P, PPP1R2, DSC2, ZIK1, SPOPL, GABPA, RP11-1281K21.2, CLCN3,
CSPG4P3Y, RP11-43F13.1, MOSMO, CPEB2, RBMY2AP, RP11-111F5.5, NFATC3, CTD-2649C14.1, ZNF322, REP15, ORC3, CTXN2, SUGT1P1, TRGV1, GS1-114I9.3, TMEM265, ZCCHC7, RP11-77K12.5, RPS9P1, CD99P1, SNX16, RP11-23J9.7, AC010547.9, MRPS31P4, ST7,
SMIM2, ULK4P1, ZNF792, RP11-697N18.3, RP11-392E22.5, GALNT1, CR848007.2, CREB1, HSFY2, NSD3, LIAT1, RBM11, PYY2, RFPL2, FAM91A1, TBC1D26, RP11-141C7.5, RP11-214K3.25, IDSP1, PAXBP1, NCOR1P1, KDM8, TRGV5, MDP1, INCA1,
ANKRD18CP, IL21, ZP3RP, GS1-124K5.8, RP4-614O4.11, RBMY2BP, IMPA1P1, GAPDHS, BMS1P7, WRN, RP5-937E21.8, RP11-795F19.5, ZBTB32, RP1-172N19.1, CTD-2313N18.7, LAP3, AC073135.8, CICP6, ZDHHC2, PCBP2, CTD-2666L21.1, HAPSTR1, RP11-403P17.5, RP11-346J10.2, CSPG4P5,
KIZ, DEFB109D, UGT2A3, ENDOU, RP11-407P15.1, DEFB109B, FBP2, RP11-23J9.6, RP11-157L3.6, UBE2Q2P16, BMS1P3, RP11-73B2.6, CTD-2547E10.6, RP11-605P22.1, RP11-266K4.1, SUGT1P3, CTD-2285G11.1, RAB40AL, DPY19L4, TMEM260, RP11-632K20.2, ACOT6, PTEN, RP11-15H20.8, RP13-210D15.9,
NLRP3P1, RP11-81A22.5, RP11-303G3.6, AC090774.2, AC007228.8, PKD1L3, XX-FW81066F1.2, EEF1DP2, RP11-477J21.2, RP11-123K3.4, AC025263.3, RP13-33H18.1, PARP4P3, RP11-100G15.10, RPL23AP51, RP11-536C10.20, RP11-244K5.6, DEFB131A, AC004381.8, GLUD1P6, CYP2G1P, BCRP7, PPP1R2P1, REG3A, C3orf38,
IDI2, RP11-15B24.3, AP005242.1, RPL23AP45, BPIFB9P, ANKRD28, RP11-1221G12.2, ULK4P3, RP11-192I24.1, ULK4P2, GOLGA2P2Y, RP11-236F9.2, SMURF2P1, CSH1, FAM187B2P, RP11-433C9.3, CCL27, ALPI, BCHE, AC010642.2, AC093063.2, AC011043.2, AC011841.1, OR6E1P, AC005779.2,
RP11-474N8.9, AC055876.1, RP11-481L19.3, RP11-382B18.5, RP11-506K19.1, IGKJ2, BMS1P21, MRPL35P3, TSTD3P, RP11-586K12.13, RP11-215A19.2, RP11-330M2.4, RP11-402G3.5, GOLGA8M, CLDN34, RP11-403I13.4, MT1A, RP13-210D15.4, CTC-459F4.6, ADGRG3, AC092835.2, UBE2Q2P6, NBR1, LINC00674, TMEM247,
CLEC19A, SAA2-SAA4, WFIKKN2, PPP1R2P4, RP13-228J13.10, RP11-402G3.3, UFL1, ENPP7P7, RP1-37E16.12, CHST4, RP11-343C2.7, AC023908.1, CYP4F25P, PFN1P3, C5orf67, ZNF582, KRT8P47, VEZT, OR8T1P, RP11-369J21.13, ARSLP1, RP11-182J1.14, CSH2, SIGLEC22P, SCAMP1,
CYP4A26P, FAM74A3, ITFG1, PGA5, ENPP7P4, MMP20, CSNK1G1, RP11-342A23.1, SIGLEC6, CLCP1, CELF6, FAM238A, RP11-145E5.5, RP11-536C10.12, RP11-844P9.2, INHCAP, DMBT1, GOLGA8O, GS1-600G8.4, CTD-2104P17.1, RP11-755J8.1, TRGV3, DRICH1, ANKRD62P1, ATXN3L

Transcription factor: ZFY (zinc finger protein Y-linked)
